Organism: Xenopus tropicalis
Source: Xenbase phenotype annotations

Genes whose perturbation gives this phenotype (1):
- pax9 (paired box 9): CRISPR PMID:32813698

Phenotype: increased apoptosis in epidermis
An increased occurrence of apoptotic process in epidermis.
Identifier: XPO:0133532
